MT-ND5 (Homo sapiens): relations recorded in curated interaction databases

MT-ND5 interacts with ADGRE5 (IntAct/BioGRID) [PMID 28514442, 33961781]; AQP3 (BioGRID) [PMID 33961781]; ASIC4 (BioGRID) [PMID 33961781]; BAK1 (BioGRID) [PMID 25115399]; BAX (BioGRID) [PMID 25115399]; CLEC2D (IntAct/BioGRID) [PMID 28514442, 33961781]; CRELD1 (BioGRID) [PMID 33961781]; CYP2J2 (BioGRID) [PMID 33961781]; DNAJC30 (BioGRID) [PMID 33961781]; DVL2 (BioGRID) [PMID 34299191]; ENPP6 (IntAct/BioGRID) [PMID 26186194, 28514442, 33961781]; ESR1 (IntAct/BioGRID) [PMID 31527615]; EXTL3 (BioGRID) [PMID 33961781]; FFAR1 (BioGRID) [PMID 33961781]; FNDC4 (IntAct/BioGRID) [PMID 26186194, 28514442, 33961781]; FUT1 (IntAct/BioGRID) [PMID 28514442, 33961781]; GLUL (IntAct/BioGRID) [PMID 20936779]; GPR34 (BioGRID) [PMID 33961781]; HSCB (IntAct/BioGRID) [PMID 28380382]; IMMP1L (IntAct/BioGRID) [PMID 31617661]; KLRB1 (BioGRID) [PMID 33961781]; KRTCAP2 (BioGRID) [PMID 33961781]; LIG4 (BioGRID) [PMID 22990118]; MGARP (BioGRID) [PMID 33961781]; MRPL18 (BioGRID) [PMID 33961781].
MT-ND5 interacts with MRPL2 (BioGRID) [PMID 33961781]; MRPL50 (IntAct/BioGRID) [PMID 28514442]; NDUFA1 (BioGRID) [PMID 33961781]; NDUFA11 (IntAct/BioGRID) [PMID 24344204]; NDUFA12 (IntAct/BioGRID) [PMID 24344204, 33961781]; NDUFA6 (IntAct) [PMID 12611891]; NDUFA7 (BioGRID) [PMID 33961781]; NDUFA8 (IntAct/BioGRID) [PMID 26186194, 28514442, 33961781]; NDUFA9 (IntAct/BioGRID) [PMID 24344204, 33961781]; NDUFB11 (IntAct/BioGRID) [PMID 28514442, 33961781]; NDUFB3 (BioGRID) [PMID 33961781]; NDUFB5 (IntAct/BioGRID) [PMID 28514442, 33961781]; NDUFB7 (BioGRID) [PMID 33961781]; NDUFB8 (BioGRID) [PMID 33961781]; NDUFC2 (BioGRID) [PMID 33961781]; NDUFS3 (IntAct/BioGRID) [PMID 24344204, 26186194, 28514442, 33961781]; NDUFS4 (IntAct/BioGRID) [PMID 24344204]; NDUFS5 (IntAct/BioGRID) [PMID 24344204, 33961781]; NDUFS6 (IntAct/BioGRID) [PMID 28514442, 33961781]; NDUFS7 (IntAct/BioGRID) [PMID 28514442, 33961781]; NDUFV1 (IntAct/BioGRID) [PMID 24344204]; NDUFV2 (IntAct/BioGRID) [PMID 24344204, 33961781]; NDUFV3 (BioGRID) [PMID 33961781]; NTSR1 (BioGRID) [PMID 33961781]; OPALIN (BioGRID) [PMID 33961781].
MT-ND5 interacts with PARK7 (BioGRID) [PMID 18626009]; PARL (IntAct/BioGRID) [PMID 31617661]; PRNP (BioGRID) [PMID 36543142]; SLC22A4 (BioGRID) [PMID 33961781]; SP1 (IntAct) [PMID 10976766]; TACR1 (IntAct/BioGRID) [PMID 28514442, 33961781]; TMEM72 (BioGRID) [PMID 33961781]; TP53 (BioGRID) [PMID 32807901]; TRIM25 (BioGRID) [PMID 29117863]; TSPAN15 (BioGRID) [PMID 33961781]; VAPB (BioGRID) [PMID 26186194]; WDR5 (BioGRID) [PMID 33022573]; YIPF3 (IntAct/BioGRID) [PMID 28514442, 33961781]; YME1L1 (BioGRID) [PMID 22262461].
MT-ND5 is affected by FAD (IntAct) [PMID 14681455, 16756485, 16828051, 24344204, 30030361]; FMN(3-) (IntAct) [PMID 14681455, 16756485, 16828051, 24344204, 30030361]; Fe2S2 iron-sulfur cluster (IntAct) [PMID 14681455, 16756485, 16828051, 24344204, 30030361]; Fe4S4 iron-sulfur cluster (IntAct) [PMID 14681455, 16756485, 16828051, 24344204, 30030361]; iron-sulfur cluster (IntAct) [PMID 14681455, 16756485, 16828051, 24344204, 30030361].
MT-ND5 is in a complex with MT-ND1 (IntAct/CORUM) [PMID 12611891, 14681455, 16756485, 16828051, 24344204, 30030361]; MT-ND2 (IntAct/CORUM) [PMID 12611891, 14681455, 16756485, 16828051, 24344204, 30030361]; MT-ND3 (IntAct/CORUM) [PMID 12611891, 14681455, 16756485, 16828051, 24344204, 30030361]; MT-ND4 (IntAct/CORUM) [PMID 14681455, 15317750, 16756485, 16828051, 24344204, 30030361]; MT-ND4L (IntAct/CORUM) [PMID 12611891, 14681455, 16756485, 16828051, 24344204, 30030361]; MT-ND6 (IntAct/CORUM) [PMID 12611891, 14681455, 16756485, 16828051, 24344204, 30030361]; NDUFA1 (IntAct/CORUM) [PMID 12611891, 14681455, 16756485, 16828051, 24344204, 30030361]; NDUFA10 (IntAct/CORUM) [PMID 12611891, 14681455, 16756485, 16828051, 24344204, 30030361]; NDUFA11 (IntAct/CORUM) [PMID 12611891, 14681455, 16756485, 16828051, 24344204, 30030361]; NDUFA12 (IntAct/CORUM) [PMID 12611891, 14681455, 16756485, 16828051, 24344204, 30030361]; NDUFA13 (IntAct/CORUM) [PMID 12611891, 14681455, 16756485, 16828051, 24344204, 30030361]; NDUFA2 (IntAct/CORUM) [PMID 12611891, 14681455, 16756485, 16828051, 24344204, 30030361]; NDUFA3 (IntAct/CORUM) [PMID 12611891, 14681455, 16756485, 16828051, 24344204, 30030361]; NDUFA4 (CORUM) [PMID 12611891, 15317750]; NDUFA5 (IntAct/CORUM) [PMID 12611891, 14681455, 16756485, 16828051, 24344204, 30030361]; NDUFA6 (IntAct/CORUM) [PMID 12611891, 14681455, 16756485, 16828051, 24344204, 30030361]; NDUFA7 (IntAct/CORUM) [PMID 12611891, 14681455, 16756485, 16828051, 24344204, 30030361]; NDUFA8 (IntAct/CORUM) [PMID 12611891, 14681455, 16756485, 16828051, 24344204, 30030361]; NDUFA9 (IntAct/CORUM) [PMID 12611891, 14681455, 16756485, 16828051, 24344204, 30030361]; NDUFAB1 (IntAct/CORUM) [PMID 12611891, 14681455, 15317750, 16756485, 16828051, 24344204 and 1 more]; NDUFB1 (IntAct/CORUM) [PMID 12611891, 14681455, 15317750, 16756485, 16828051, 24344204 and 1 more]; NDUFB10 (IntAct/CORUM) [PMID 12611891, 14681455, 15317750, 16756485, 16828051, 24344204 and 1 more]; NDUFB11 (IntAct/CORUM) [PMID 12611891, 14681455, 15317750, 16756485, 16828051, 24344204 and 1 more]; NDUFB2 (IntAct/CORUM) [PMID 12611891, 14681455, 15317750, 16756485, 16828051, 24344204 and 1 more]; NDUFB3 (IntAct/CORUM) [PMID 12611891, 14681455, 15317750, 16756485, 16828051, 24344204 and 1 more].
MT-ND5 is in a complex with NDUFB4 (IntAct/CORUM) [PMID 12611891, 14681455, 15317750, 16756485, 16828051, 24344204 and 1 more]; NDUFB5 (IntAct/CORUM) [PMID 12611891, 14681455, 15317750, 16756485, 16828051, 24344204 and 1 more]; NDUFB6 (IntAct/CORUM) [PMID 12611891, 14681455, 15317750, 16756485, 16828051, 24344204 and 1 more]; NDUFB7 (IntAct/CORUM) [PMID 12611891, 14681455, 15317750, 16756485, 16828051, 24344204 and 1 more]; NDUFB8 (IntAct/CORUM) [PMID 12611891, 14681455, 15317750, 16756485, 16828051, 24344204 and 1 more]; NDUFB9 (IntAct/CORUM) [PMID 12611891, 14681455, 15317750, 16756485, 16828051, 24344204 and 1 more]; NDUFC1 (IntAct/CORUM) [PMID 12611891, 14681455, 16756485, 16828051, 24344204, 30030361]; NDUFC2 (IntAct/CORUM) [PMID 12611891, 14681455, 15317750, 16756485, 16828051, 24344204 and 1 more]; NDUFS1 (IntAct/CORUM) [PMID 12611891, 14681455, 16756485, 16828051, 24344204, 30030361]; NDUFS2 (IntAct/CORUM) [PMID 12611891, 14681455, 16756485, 16828051, 24344204, 30030361]; NDUFS3 (IntAct/CORUM) [PMID 12611891, 14681455, 16756485, 16828051, 24344204, 30030361]; NDUFS4 (IntAct/CORUM) [PMID 12611891, 14681455, 16756485, 16828051, 24344204, 30030361]; NDUFS5 (IntAct/CORUM) [PMID 12611891, 14681455, 16756485, 16828051, 24344204, 30030361]; NDUFS6 (IntAct/CORUM) [PMID 12611891, 14681455, 16756485, 16828051, 24344204, 30030361]; NDUFS7 (IntAct/CORUM) [PMID 12611891, 14681455, 16756485, 16828051, 24344204, 30030361]; NDUFS8 (IntAct/CORUM) [PMID 12611891, 14681455, 16756485, 16828051, 24344204, 30030361]; NDUFV1 (IntAct/CORUM) [PMID 12611891, 14681455, 16756485, 16828051, 24344204, 30030361]; NDUFV2 (IntAct/CORUM) [PMID 12611891, 14681455, 16756485, 16828051, 24344204, 30030361]; NDUFV3 (IntAct/CORUM) [PMID 12611891, 14681455, 16756485, 16828051, 24344204, 30030361].